Organism: Homo sapiens
Source: Enrichr library lncHUB lncRNA Co-Expression
Set type: genes whose expression correlates most with the named gene across public RNA-seq samples
Resource: https://amp.pharm.mssm.edu/lnchub/

Genes (100):
FGF16 APOC2 CCNL2 GALK1 CFHR2 MRPS5 NR1I3 PSMD4 SEM1 C17orf100 RWDD3 FNDC11 IGFBP1 KRTCAP2 BICDL2 UPK3A C4BPB FUOM APOC3 OR2J3 CCDC107 CYP3A7 AMBP C8G ATOX1
CD248 APOC4-APOC2 FAM50A ASGR2 TIMP1 NDUFB1 FAHD2A PSMG3 VWA5B1 OR2D2 C1orf53 ZMAT5 JRK UPK2 LAMTOR2 FIRRM SLC39A2 APOC1 APOA2 DCPS ADAMTS5 MLXIPL TAFAZZIN RCN3 PIGBOS1
ERICH5 ZFAND2B MRPL40 LENG1 SCNN1B ZNHIT1 OSR1 GSTO1 CFHR1 PFN4 ERMARD MGMT IL27 ZFAND2A DDT PEX16 OR13H1 ARID3A MRPL55 OGFOD2 DDTL TM4SF5 POLD4 UPK1A PUSL1
SNRNP35 CDPF1 CLDN14 SIL1 NNAT ASGR1 IFT20 MRPL24 SMLR1 ST20 ASIC5 CWC15 HSCB CYP2D6 SDSL GAMT KRTAP21-3 PMFBP1 TMEM208 AUP1 APOA5 RNF181 ETFB PM20D1 GOLT1A

Gene list: LINC01955
